# CD8 receptor binding

Organism: Gallus gallus
Source: Gene Ontology annotations
Aspect: molecular function
Evidence codes: IEA electronic annotation

Binding to a CD8, a receptor found on the surface of thymocytes and cytotoxic and suppressor T-lymphocytes.

Genes annotated directly (1):
- LCK (LCK proto-oncogene, Src family tyrosine kinase): enables, IEA

Identifier: GO:0042610
Parent terms: is a signaling receptor binding
